# ventricular system development

Organism: Danio rerio
Source: FishEnrichr library Phenotype GeneRIF Predicted zscore
Set type: genes predicted for the term from their co-expression with genes already linked to it

Genes (77):
- zeb1b (zinc finger E-box binding homeobox 1b)
- sulf1 (sulfatase 1)
- ghrb (growth hormone receptor b)
- cdon (cell adhesion associated, oncogene regulated)
- cdh2 (cadherin 2, type 1, N-cadherin (neuronal))
- gas6 (growth arrest specific 6)
- fgf3 (fibroblast growth factor 3)
- tnnt2a (troponin T type 2a (cardiac))
- plod1a (procollagen-lysine, 2-oxoglutarate 5-dioxygenase 1a)
- notch1b (notch receptor 1b)
- yap1 (Yes1 associated transcriptional regulator)
- hes1 (hes family bHLH transcription factor 1)
- ednraa (endothelin receptor type Aa)
- prdm1a (PR domain containing 1a, with ZNF domain)
- fosl2 (FOS like 2, AP-1 transcription factor subunit)
- unc45b (unc-45 myosin chaperone B)
- nppa (natriuretic peptide A)
- spry4 (sprouty homolog 4 (Drosophila))
- egfl7 (EGF like domain multiple 7)
- srgap2 (SLIT-ROBO Rho GTPase activating protein 2)
- foxc1a (forkhead box C1a)
- ephb4b (eph receptor B4b)
- il6st (interleukin 6 cytokine family signal transduce)
- lama5 (laminin subunit alpha 5)
- fbn3 (fibrillin 3)
- kdrl (kinase insert domain receptor like)
- rbm24a (RNA binding motif protein 24a)
- vgll4b (vestigial-like family member 4b)
- angptl2b (angiopoietin like 2b)
- cxcl12b (C-X-C motif chemokine ligand 12b)
- socs3a (suppressor of cytokine signaling 3a)
- rock2a (rho-associated, coiled-coil containing protein kinase 2a)
- heg1 (heart development protein with EGF like domains 1)
- smad1 (SMAD family member 1)
- gli2a (GLI family zinc finger 2a)
- hspb7 (heat shock protein family B (small) member 7)
- efnb2b (ephrin B2b)
- gna12a (G protein subunit alpha 12a)
- mcamb (melanoma cell adhesion molecule b)
- kdr (kinase insert domain receptor (a type III receptor tyrosine kinase))
- nrarpa (NOTCH regulated ankyrin repeat protein a)
- wwtr1 (WW domain containing transcription regulator 1)
- tgfb3 (transforming growth factor, beta 3)
- cav1 (caveolin 1)
- tie1 (tyrosine kinase with immunoglobulin-like and EGF-like domains 1)
- vclb (vinculin b)
- fgf10a (fibroblast growth factor 10a)
- nppb (natriuretic peptide B)
- popdc2 (popeye domain cAMP effector 2)
- rnf207b (ring finger protein 207b)
- net1 (neuroepithelial cell transforming 1)
- zbtb16a (zinc finger and BTB domain containing 16a)
- gpib (glucose-6-phosphate isomerase b)
- mylk3 (myosin light chain kinase 3)
- cmlc1 (cardiac myosin light chain-1)
- lamb1a (laminin subunit beta 1a)
- tbx20 (T-box transcription factor 20)
- kcnh6a (potassium voltage-gated channel subfamily H member 6a)
- flncb (filamin C, gamma b (actin binding protein 280))
- krt8 (keratin 8)
- msrb3 (methionine sulfoxide reductase B3)
- hspb11 (heat shock protein, alpha-crystallin-related, b11)
- tnfrsf1a (tumor necrosis factor receptor superfamily, member 1a)
- jam3b (junctional adhesion molecule 3b)
- frem1b (Fras1 related extracellular matrix 1b)
- hmcn2 (hemicentin 2)
- tmem88a (transmembrane protein 88 a)
- aqp8a.1 (aquaporin 8a, tandem duplicate 1)
- bmp10 (bone morphogenetic protein 10)
- lrrc39 (leucine rich repeat containing 39)
- gata5 (GATA binding protein 5)
- creb3l2 (cAMP responsive element binding protein 3 like 2)
- mvp (major vault protein)
- cdh5 (cadherin 5)
- efemp2a (EGF-like fibulin extracellular matrix protein 2a)
- gata6 (GATA binding protein 6)
- meox1 (mesenchyme homeobox 1)
